USF1 (upstream transcription factor 1)
Homo sapiens, TFLink, small-scale evidence

Targets (145):
- ABCA1 (ATP binding cassette subfamily A member 1): chromatin immunoprecipitation assay, inferred by curator [GTRD, ReMap, TRED, TRRUST]; PMID 29126285, 11861672, 27924024, 17202159, 29087512
- ACACA (acetyl-CoA carboxylase alpha): chromatin immunoprecipitation assay, inferred by curator [GTRD, ReMap, TRED]; PMID 29126285, 27924024, 17202159
- ADRA2B (adrenoceptor alpha 2B): chromatin immunoprecipitation assay, inferred by curator [GTRD, ReMap, TRED]; PMID 29126285, 27924024, 17202159
- AGT (angiotensinogen): chromatin immunoprecipitation assay, inferred by curator [ReMap, TRRUST]; PMID 18802024, 29087512, 29126285
- ALB (albumin): inferred by curator [TRED]; PMID 17202159
- APC (APC regulator of Wnt signaling pathway): chromatin immunoprecipitation assay, inferred by curator [FANTOM4_via_DoRothEA, GTRD, TRED, TRRUST]; PMID 20211142, 27924024, 17202159, 29087512, 11241666
- APEX1 (apurinic/apyrimidinic endodeoxyribonuclease 1): chromatin immunoprecipitation assay, inferred by curator [FANTOM4_via_DoRothEA, GTRD, ReMap, TRED, TRRUST]; PMID 29126285, 20211142, 27924024, 17202159, 7534297, 29087512
- APOA2 (apolipoprotein A2): chromatin immunoprecipitation assay, inferred by curator [GTRD, ReMap, TRED, TRRUST]; PMID 29126285, 27924024, 9880489, 17202159, 29087512
- APOA5 (apolipoprotein A5): chromatin immunoprecipitation assay, inferred by curator [GTRD, ORegAnno, ReMap, TRRUST]; PMID 29126285, 26578589, 29087512, 27924024, 20054229, 18572192 and 1 more
- APOC3 (apolipoprotein C3): chromatin immunoprecipitation assay, inferred by curator [GTRD, ORegAnno, ReMap, TRED]; PMID 29126285, 26578589, 11839757, 27924024, 17202159
- APOE (apolipoprotein E): chromatin immunoprecipitation assay, inferred by curator [GTRD, ReMap, TRED]; PMID 29126285, 27924024, 17202159
- APP (amyloid beta precursor protein): chromatin immunoprecipitation assay, inferred by curator [GTRD, TRED]; PMID 27924024, 17202159
- ASCL2 (achaete-scute family bHLH transcription factor 2): inferred by curator [TRRUST]; PMID 29087512, 12917334
- ASPH (aspartate beta-hydroxylase): chromatin immunoprecipitation assay, inferred by curator [GTRD, ReMap, TRRUST]; PMID 29126285, 29087512, 19087304, 27924024
- ATP10A (ATPase phospholipid transporting 10A (putative)): inferred by curator [TRED]; PMID 17202159
- ATP2A2 (ATPase sarcoplasmic/endoplasmic reticulum Ca2+ transporting 2): chromatin immunoprecipitation assay, inferred by curator [GTRD, ReMap, TRED]; PMID 29126285, 27924024, 17202159
- AVP (arginine vasopressin): inferred by curator [TRED]; PMID 17202159
- B2M (beta-2-microglobulin): chromatin immunoprecipitation assay, inferred by curator [GTRD, ReMap, TRED, TRRUST]; PMID 29126285, 12480693, 27924024, 17202159, 29087512
- B4GALNT2 (beta-1,4-N-acetyl-galactosaminyltransferase 2 (SID blood group)): inferred by curator [TRED]; PMID 17202159
- B4GALT5 (beta-1,4-galactosyltransferase 5): chromatin immunoprecipitation assay, inferred by curator [GTRD, ReMap, TRED]; PMID 29126285, 27924024, 17202159
- BRCA1 (BRCA1 DNA repair associated): chromatin immunoprecipitation assay, inferred by curator [FANTOM4_via_DoRothEA, GTRD, ReMap]; PMID 27924024, 29126285, 10961992, 20211142
- BRCA2 (BRCA2 DNA repair associated): chromatin immunoprecipitation assay, inferred by curator [FANTOM4_via_DoRothEA, GTRD, ReMap, TRED, TRRUST]; PMID 29126285, 10557089, 20211142, 27924024, 17202159, 29087512
- C4A (complement C4A (Chido/Rodgers blood group)): inferred by curator [TRED]; PMID 17202159
- CAD (carbamoyl-phosphate synthetase 2, aspartate transcarbamylase, and dihydroorotase): chromatin immunoprecipitation assay, inferred by curator [GTRD, ReMap, TRED]; PMID 29126285, 27924024, 17202159
- CALCA (calcitonin related polypeptide alpha): chromatin immunoprecipitation assay, inferred by curator [GTRD, TRED]; PMID 27924024, 17202159
- CCNB1 (cyclin B1): chromatin immunoprecipitation assay, inferred by curator [GTRD, ReMap, TRED, TRRUST]; PMID 10548544, 29126285, 27924024, 17202159, 29087512
- CCND1 (cyclin D1): chromatin immunoprecipitation assay, inferred by curator [GTRD, ReMap, TRED]; PMID 29126285, 27924024, 17202159
- CCND2 (cyclin D2): chromatin immunoprecipitation assay, inferred by curator [GTRD, ReMap, TRED]; PMID 29126285, 27924024, 17202159
- CD2 (CD2 molecule): inferred by curator [TRED, TRRUST]; PMID 7929376, 17202159, 29087512
- CD40LG (CD40 ligand): inferred by curator [TRRUST]; PMID 12663664, 29087512
- CDK4 (cyclin dependent kinase 4): chromatin immunoprecipitation assay, inferred by curator [FANTOM4_via_DoRothEA, GTRD, HTRI]; PMID 27924024, 15208653, 22900683, 20211142
- CEACAM1 (CEA cell adhesion molecule 1): DNase I footprinting, chromatin immunoprecipitation assay, inferred by curator [GTRD, HTRI, TRED, TRRUST]; PMID 21050451, 8055923, 27924024, 17202159, 29087512, 22900683
- CEACAM5 (CEA cell adhesion molecule 5): chromatin immunoprecipitation assay, inferred by curator [GTRD, ReMap, TRED, TRRUST]; PMID 29126285, 7876096, 27924024, 17202159, 29087512
- CEACAM6 (CEA cell adhesion molecule 6): chromatin immunoprecipitation assay, inferred by curator [GTRD, TRED]; PMID 27924024, 17202159
- CEBPA (CCAAT enhancer binding protein alpha): chromatin immunoprecipitation assay, inferred by curator [FANTOM4_via_DoRothEA, GTRD, ReMap, TRED]; PMID 7862113, 29126285, 20211142, 27924024, 17202159
- CEL (carboxyl ester lipase): inferred by curator [TRED]; PMID 17202159
- CENPX (centromere protein X): chromatin immunoprecipitation assay, inferred by curator [GTRD, TRED]; PMID 27924024, 17202159
- CGA (glycoprotein hormones, alpha polypeptide): inferred by curator [TRED]; PMID 17202159
- CHGA (chromogranin A): chromatin immunoprecipitation assay, inferred by curator [GTRD, TRED]; PMID 27924024, 17202159
- CHI3L1 (chitinase 3 like 1): inferred by curator [TRED]; PMID 17202159
- CIITA (class II major histocompatibility complex transactivator): chromatin immunoprecipitation assay, inferred by curator [FANTOM4_via_DoRothEA, GTRD, TRED, TRRUST]; PMID 10202014, 9491997, 20211142, 27924024, 17202159, 29087512
- CITED1 (Cbp/p300 interacting transactivator with ED-rich tail 1): chromatin immunoprecipitation assay, inferred by curator [GTRD, ReMap, TRED]; PMID 29126285, 27924024, 17202159
- CTSB (cathepsin B): chromatin immunoprecipitation assay, electrophoretic mobility shift assay, inferred by curator [GTRD, HTRI, ReMap, TRED, TRRUST]; PMID 29126285, 15276216, 14669984, 27924024, 17202159, 29087512 and 1 more
- CTSD (cathepsin D): chromatin immunoprecipitation assay, inferred by curator [GTRD, ReMap, TRED, TRRUST]; PMID 29126285, 27924024, 9731700, 17202159, 29087512
- CXCR4 (C-X-C motif chemokine receptor 4): inferred by curator [TRED, TRRUST]; PMID 17202159, 29087512, 10229837
- CYP19A1 (cytochrome P450 family 19 subfamily A member 1): inferred by curator [TRED, TRRUST]; PMID 17202159, 29087512, 12917334
- CYP1A1 (cytochrome P450 family 1 subfamily A member 1): chromatin immunoprecipitation assay, inferred by curator [GTRD, ReMap, TRED, TRRUST]; PMID 29126285, 9388470, 27924024, 17202159, 29087512
- CYP1A2 (cytochrome P450 family 1 subfamily A member 2): chromatin immunoprecipitation assay, electrophoretic mobility shift assay, inferred by curator [GTRD, HTRI, ReMap, TRED]; PMID 29126285, 12663044, 27924024, 17202159, 22900683
- CYP3A4 (cytochrome P450 family 3 subfamily A member 4): electrophoretic mobility shift assay, inferred by curator [HTRI, ORegAnno]; PMID 14742674, 22900683, 26578589
- CYP3A7 (cytochrome P450 family 3 subfamily A member 7): inferred by curator [TRED]; PMID 17202159
- DCK (deoxycytidine kinase): chromatin immunoprecipitation assay, electrophoretic mobility shift assay, inferred by curator [GTRD, HTRI]; PMID 27924024, 14514691, 22900683
- DFFB (DNA fragmentation factor subunit beta): chromatin immunoprecipitation assay, inferred by curator [GTRD, ReMap, TRED]; PMID 29126285, 27924024, 17202159
- DUSP1 (dual specificity phosphatase 1): chromatin immunoprecipitation assay, inferred by curator [GTRD, ReMap, TRED]; PMID 29126285, 27924024, 17202159
- DUSP12 (dual specificity phosphatase 12): chromatin immunoprecipitation assay, inferred by curator [GTRD, ReMap, TRED]; PMID 29126285, 27924024, 17202159
- ESR1 (estrogen receptor 1): chromatin immunoprecipitation assay, inferred by curator [GTRD, TRED]; PMID 27924024, 17202159
- ETV4 (ETS variant transcription factor 4): chromatin immunoprecipitation assay, inferred by curator [GTRD, TRED]; PMID 27924024, 17202159
- EXT1 (exostosin glycosyltransferase 1): chromatin immunoprecipitation assay, inferred by curator [GTRD, ReMap, TRRUST]; PMID 29087512, 22037484, 29126285, 27924024
- FASN (fatty acid synthase): chromatin immunoprecipitation assay, inferred by curator [GTRD, IntAct_via_DoRothEA, ReMap, TRED]; PMID 29126285, 24234451, 19303849, 27924024, 17202159
- FBP1 (fructose-bisphosphatase 1): inferred by curator [TRED, TRRUST]; PMID 11023824, 17202159, 29087512
- FCER1A (Fc epsilon receptor Ia): inferred by curator [TRED, TRRUST]; PMID 11180124, 17202159, 29087512
- FGA (fibrinogen alpha chain): inferred by curator [TRED]; PMID 17202159
- FGG (fibrinogen gamma chain): chromatin immunoprecipitation assay, inferred by curator [GTRD, TFactS_via_DoRothea]; PMID 27924024, 22761861, 7499336
- FMO3 (flavin containing dimethylaniline monoxygenase 3): inferred by curator [TRRUST]; PMID 17786630, 29087512
- FMR1 (fragile X messenger ribonucleoprotein 1): chromatin immunoprecipitation assay, inferred by curator [FANTOM4_via_DoRothEA, GTRD, ReMap, TRED, TRRUST]; PMID 29126285, 20211142, 27924024, 11058604, 17202159, 29087512 and 1 more
- FOXA2 (forkhead box A2): chromatin immunoprecipitation assay, inferred by curator [ReMap, TRRUST]; PMID 22460558, 29087512, 29126285
- FSHR (follicle stimulating hormone receptor): chromatin immunoprecipitation assay, inferred by curator [GTRD, ReMap, TRED]; PMID 29126285, 27924024, 17202159
- G6PC2 (glucose-6-phosphatase catalytic subunit 2): chromatin immunoprecipitation assay, inferred by curator [ReMap, TRED]; PMID 29126285, 17202159
- GATA5 (GATA binding protein 5): chromatin immunoprecipitation assay, inferred by curator [GTRD, ReMap, TRRUST]; PMID 22625849, 29087512, 29126285, 27924024
- GCK (glucokinase): chromatin immunoprecipitation assay, inferred by curator [GTRD, TRED, TRRUST]; PMID 17202159, 9677331, 29087512, 27924024
- GH2 (growth hormone 2): chromatin immunoprecipitation assay, inferred by curator [GTRD, ReMap, TRED]; PMID 29126285, 27924024, 17202159
- GHRL (ghrelin and obestatin prepropeptide): inferred by curator [TRED]; PMID 17202159
- GLI1 (GLI family zinc finger 1): chromatin immunoprecipitation assay, inferred by curator [GTRD, ReMap, TRED]; PMID 29126285, 27924024, 17202159
- GTF2I (general transcription factor IIi): chromatin immunoprecipitation assay, inferred by curator [GTRD, ReMap, TRED]; PMID 29126285, 27924024, 17202159
- HMOX1 (heme oxygenase 1): chromatin immunoprecipitation assay, inferred by curator [GTRD, HTRI, ORegAnno, PAZAR, TRED, TRRUST]; PMID 26578589, 18971253, 15242350, 27924024, 17202159, 29087512 and 1 more
- HOXB4 (homeobox B4): chromatin immunoprecipitation assay, electrophoretic mobility shift assay, inferred by curator [HTRI, ReMap, TRED, TRRUST]; PMID 29126285, 12791656, 11085749, 17202159, 29087512, 22900683
- HOXB7 (homeobox B7): chromatin immunoprecipitation assay, inferred by curator [GTRD, ReMap, TRED, TRRUST]; PMID 29126285, 27924024, 12697323, 17202159, 29087512
- IAPP (islet amyloid polypeptide): inferred by curator [TRED]; PMID 17202159
- ID4 (inhibitor of DNA binding 4): inferred by curator [TRED, TRRUST]; PMID 17202159, 29087512, 9516472
- IFNG (interferon gamma): inferred by curator [TRED, TRRUST]; PMID 8900159, 17202159, 29087512
- IGF2R (insulin like growth factor 2 receptor): chromatin immunoprecipitation assay, inferred by curator [GTRD, ReMap, TRED]; PMID 29126285, 27924024, 17202159
- IL3 (interleukin 3): inferred by curator [TRED]; PMID 17202159
- IL6 (interleukin 6): inferred by curator [TRED]; PMID 17202159
- INS (insulin): inferred by curator [TRED]; PMID 17202159
- IRF3 (interferon regulatory factor 3): chromatin immunoprecipitation assay, inferred by curator [GTRD, ReMap, TRED]; PMID 29126285, 27924024, 17202159
- ISG20 (interferon stimulated exonuclease gene 20): chromatin immunoprecipitation assay, inferred by curator [GTRD, ReMap, TRED, TRRUST]; PMID 29126285, 27924024, 10871365, 17202159, 29087512
- KCNN3 (potassium calcium-activated channel subfamily N member 3): chromatin immunoprecipitation assay, inferred by curator [GTRD, ReMap, TRED]; PMID 29126285, 27924024, 17202159
- LAMA4 (laminin subunit alpha 4): chromatin immunoprecipitation assay, inferred by curator [GTRD, TRED]; PMID 27924024, 17202159
- LIPC (lipase C, hepatic type): chromatin immunoprecipitation assay, inferred by curator [GTRD, TRED, TRRUST]; PMID 19416648, 27924024, 17202159, 29087512, 15721010
- LIPE (lipase E, hormone sensitive type): chromatin immunoprecipitation assay, inferred by curator [GTRD, TRED]; PMID 27924024, 17202159
- MAP4K2 (mitogen-activated protein kinase kinase kinase kinase 2): chromatin immunoprecipitation assay, inferred by curator [GTRD, TRED, TRRUST]; PMID 17202159, 9677331, 29087512, 27924024
- MC1R (melanocortin 1 receptor): chromatin immunoprecipitation assay, inferred by curator [ReMap, TRED]; PMID 29126285, 17202159
- MVP (major vault protein): chromatin immunoprecipitation assay, inferred by curator [GTRD, TRRUST]; PMID 24173679, 29087512, 27924024
- MYC (MYC proto-oncogene, bHLH transcription factor): chromatin immunoprecipitation assay, inferred by curator [FANTOM4_via_DoRothEA, GTRD, ReMap]; PMID 11115508, 29126285, 27924024, 20211142
- MYH9 (myosin heavy chain 9): chromatin immunoprecipitation assay, inferred by curator [GTRD, ReMap, TRED, TRRUST]; PMID 29126285, 11467950, 27924024, 17202159, 29087512
- MYOC (myocilin): chromatin immunoprecipitation assay, inferred by curator [GTRD, ReMap, TRED]; PMID 29126285, 27924024, 17202159
- NFKB1 (nuclear factor kappa B subunit 1): chromatin immunoprecipitation assay, inferred by curator [GTRD, ReMap, TRRUST]; PMID 29087512, 19686049, 29126285, 27924024
- NFKBIL1 (NFKB inhibitor like 1): chromatin immunoprecipitation assay, electrophoretic mobility shift assay, inferred by curator [GTRD, HTRI, ReMap]; PMID 15473256, 27924024, 29126285, 22900683
- NPHS2 (NPHS2 stomatin family member, podocin): inferred by curator [TRRUST]; PMID 16572591, 29087512
- NR5A1 (nuclear receptor subfamily 5 group A member 1): chromatin immunoprecipitation assay, inferred by curator [GTRD, ReMap, TRRUST]; PMID 29087512, 18165439, 29126285, 27924024
- NUP188 (nucleoporin 188): chromatin immunoprecipitation assay, inferred by curator [GTRD, ORegAnno, ReMap]; PMID 22951020, 29126285, 27924024, 26578589
- OGN (osteoglycin): chromatin immunoprecipitation assay, electrophoretic mobility shift assay, inferred by curator [HTRI, ReMap, TRED]; PMID 12835654, 17202159, 29126285, 22900683
- P4HA1 (prolyl 4-hydroxylase subunit alpha 1): chromatin immunoprecipitation assay, inferred by curator [GTRD, HTRI, ReMap, TRRUST]; PMID 29126285, 16488890, 27924024, 29087512, 22900683
- PDX1 (pancreatic and duodenal homeobox 1): chromatin immunoprecipitation assay, inferred by curator [GTRD, ReMap, TRED]; PMID 29126285, 27924024, 17202159
- PF4 (platelet factor 4): inferred by curator [TRED, TRRUST]; PMID 17202159, 29087512, 15187018
- PIGR (polymeric immunoglobulin receptor): chromatin immunoprecipitation assay, inferred by curator [GTRD, ReMap, TRED, TRRUST]; PMID 29126285, 15864740, 27924024, 14644095, 17202159, 29087512
- PKLR (pyruvate kinase L/R): inferred by curator [TFactS_via_DoRothea, TRED, TRRUST]; PMID 12177166, 7852331, 22761861, 17202159, 29087512
- POMC (proopiomelanocortin): chromatin immunoprecipitation assay, inferred by curator [GTRD, TRED]; PMID 27924024, 17202159
- POU2F1 (POU class 2 homeobox 1): chromatin immunoprecipitation assay, inferred by curator [GTRD, ReMap, TRRUST]; PMID 18845576, 29087512, 29126285, 27924024
- PSG1 (pregnancy specific beta-1-glycoprotein 1): inferred by curator [TRED]; PMID 17202159
- PTGDS (prostaglandin D2 synthase): chromatin immunoprecipitation assay, electrophoretic mobility shift assay, inferred by curator [GTRD, HTRI, ReMap, TRRUST]; PMID 29126285, 17574780, 18817855, 27924024, 29087512, 22900683
- PTGS2 (prostaglandin-endoperoxide synthase 2): chromatin immunoprecipitation assay, inferred by curator [GTRD, ReMap, TRED, TRRUST]; PMID 29126285, 18817855, 27924024, 17202159, 29087512
- PTPN6 (protein tyrosine phosphatase non-receptor type 6): chromatin immunoprecipitation assay, inferred by curator [GTRD, ReMap, TRED, TRRUST]; PMID 29126285, 12071971, 27924024, 17202159, 29087512
- RAD50 (RAD50 double strand break repair protein): chromatin immunoprecipitation assay, inferred by curator [GTRD, ORegAnno]; PMID 22951020, 26578589, 27924024
- RELA (RELA proto-oncogene, NF-kB subunit): chromatin immunoprecipitation assay, inferred by curator [GTRD, ReMap, TRRUST]; PMID 29087512, 19686049, 29126285, 27924024
- RORC (RAR related orphan receptor C): chromatin immunoprecipitation assay, inferred by curator [GTRD, IntAct_via_DoRothEA, ReMap]; PMID 22891280, 29126285, 27924024, 24234451
- S100A6 (S100 calcium binding protein A6): chromatin immunoprecipitation assay, electrophoretic mobility shift assay, inferred by curator [GTRD, HTRI, ReMap, TRED, TRRUST]; PMID 29126285, 11118618, 27924024, 17202159, 29087512, 22900683
- SCN9A (sodium voltage-gated channel alpha subunit 9): chromatin immunoprecipitation assay, inferred by curator [GTRD, ReMap, TRRUST]; PMID 27924024, 29087512, 29126285, 8923453
- SCYL1 (SCY1 like pseudokinase 1): chromatin immunoprecipitation assay, inferred by curator [GTRD, TRRUST]; PMID 12663664, 29087512, 27924024
- SERBP1 (SERPINE1 mRNA binding protein 1): chromatin immunoprecipitation assay, electrophoretic mobility shift assay, inferred by curator [GTRD, HTRI, ReMap, TRRUST]; PMID 18234320, 29126285, 27924024, 29087512, 22900683
- SERPINE1 (serpin family E member 1): chromatin immunoprecipitation assay, inferred by curator [GTRD, ReMap, TRED, TRRUST]; PMID 29126285, 16902162, 12235287, 27924024, 17202159, 29087512
- SERPINE2 (serpin family E member 2): chromatin immunoprecipitation assay, inferred by curator [GTRD, ReMap, TRED]; PMID 29126285, 27924024, 17202159
- SF1 (splicing factor 1): chromatin immunoprecipitation assay, electrophoretic mobility shift assay, inferred by curator [GTRD, HTRI, TRRUST]; PMID 22900683, 18165439, 29087512, 27924024
- SLC16A1 (solute carrier family 16 member 1): chromatin immunoprecipitation assay, inferred by curator [GTRD, ReMap, TRRUST]; PMID 29087512, 15691871, 29126285, 27924024
- SLC19A1 (solute carrier family 19 member 1): chromatin immunoprecipitation assay, inferred by curator [GTRD, TRED, TRRUST]; PMID 17202159, 29087512, 15214842, 27924024
- SLC1A3 (solute carrier family 1 member 3): chromatin immunoprecipitation assay, inferred by curator [ReMap, TRED, TRRUST]; PMID 17202159, 29087512, 29126285, 14713304
- SLC22A2 (solute carrier family 22 member 2): electrophoretic mobility shift assay, inferred by curator [HTRI, TRRUST]; PMID 18508876, 17314196, 29087512, 22900683
- SNAPC1 (small nuclear RNA activating complex polypeptide 1): chromatin immunoprecipitation assay, inferred by curator [GTRD, ReMap, TRED]; PMID 29126285, 27924024, 17202159
- SOS1 (SOS Ras/Rac guanine nucleotide exchange factor 1): chromatin immunoprecipitation assay, inferred by curator [GTRD, ReMap, TRED]; PMID 29126285, 27924024, 17202159
- SP1 (Sp1 transcription factor): chromatin immunoprecipitation assay, inferred by curator [GTRD, ReMap, TRED]; PMID 29126285, 27924024, 17202159
- SP3 (Sp3 transcription factor): chromatin immunoprecipitation assay, inferred by curator [GTRD, ReMap, TRED]; PMID 29126285, 27924024, 17202159
- TBX21 (T-box transcription factor 21): inferred by curator [TRRUST]; PMID 22258560, 29087512
- TCN2 (transcobalamin 2): chromatin immunoprecipitation assay, electrophoretic mobility shift assay, inferred by curator [GTRD, HTRI, ReMap, TRED, TRRUST]; PMID 29126285, 9774437, 27924024, 17202159, 29087512, 22900683
- TERT (telomerase reverse transcriptase): chromatin immunoprecipitation assay, inferred by curator [GTRD, ReMap, TRED, TRRUST]; PMID 29126285, 12044867, 12970752, 12941894, 27924024, 17202159 and 1 more
- TFF2 (trefoil factor 2): inferred by curator [TRED]; PMID 17202159
- TGFB1 (transforming growth factor beta 1): chromatin immunoprecipitation assay, inferred by curator [GTRD, ReMap, TRED, TRRUST]; PMID 29126285, 27924024, 14757763, 17202159, 29087512
- TGFB2 (transforming growth factor beta 2): chromatin immunoprecipitation assay, electrophoretic mobility shift assay, inferred by curator [GTRD, HTRI, ReMap, TRED, TRRUST]; PMID 29126285, 27924024, 11776974, 17202159, 29087512, 22900683
- THBS1 (thrombospondin 1): chromatin immunoprecipitation assay, inferred by curator [GTRD, TRED]; PMID 27924024, 17202159
- TNFRSF8 (TNF receptor superfamily member 8): chromatin immunoprecipitation assay, inferred by curator [GTRD, ReMap, TRED]; PMID 29126285, 27924024, 17202159
- TOP3A (DNA topoisomerase III alpha): chromatin immunoprecipitation assay, inferred by curator [GTRD, ORegAnno, ReMap, TFactS_via_DoRothea, TRRUST]; PMID 29126285, 11327713, 26578589, 22761861, 27924024, 9748294 and 1 more
- TP53 (tumor protein p53): chromatin immunoprecipitation assay, inferred by curator [GTRD, ReMap, TRED]; PMID 29126285, 27924024, 17202159
- TRIM25 (tripartite motif containing 25): chromatin immunoprecipitation assay, inferred by curator [FANTOM4_via_DoRothEA, GTRD, ReMap, TRED]; PMID 29126285, 9245730, 20211142, 27924024, 17202159
- TYMS (thymidylate synthetase): chromatin immunoprecipitation assay, inferred by curator [GTRD, ReMap, TRED, TRRUST]; PMID 29126285, 12782596, 27924024, 17202159, 29087512
- TYR (tyrosinase): chromatin immunoprecipitation assay, inferred by curator [ReMap, TRED]; PMID 29126285, 17202159
- XDH (xanthine dehydrogenase): chromatin immunoprecipitation assay, inferred by curator [GTRD, TRED]; PMID 27924024, 17202159
- XRCC6 (X-ray repair cross complementing 6): chromatin immunoprecipitation assay, inferred by curator [GTRD, ReMap, TRED]; PMID 29126285, 27924024, 17202159
